Organism: Xenopus laevis
Source: Gene Ontology annotations
Aspect: molecular function
Evidence codes: IEA electronic annotation

Genes annotated directly: enables, IEA (7):
- naa20.S (N(alpha)-acetyltransferase 20, NatB catalytic subunit S homeolog)
- naa30.L (N(alpha)-acetyltransferase 30, NatC catalytic subunit L homeolog)
- naa30.S (N(alpha)-acetyltransferase 30, NatC catalytic subunit S homeolog)
- naa50.L (N(alpha)-acetyltransferase 50, NatE catalytic subunit L homeolog)
- naa50.S (N(alpha)-acetyltransferase 50, NatE catalytic subunit S homeolog)
- naa60.L (N(alpha)-acetyltransferase 60, NatF catalytic subunit L homeolog)
- naa60.S (N(alpha)-acetyltransferase 60, NatF catalytic subunit S homeolog)

GO term: protein N-terminal-methionine acetyltransferase activity
Catalysis of the reaction: acetyl-CoA + N-terminal L-methionyl-[protein] = CoA + H+ + N-terminal N(alpha)-acetyl-L-methionyl-[protein].
Identifier: GO:0120518
Synonyms: peptide-methionine-alpha-N-acetyltransferase activity
Parent terms: is a protein-N-terminal amino-acid acetyltransferase activity
